Langerhans cell differentiation (GO:0061520)
Mus musculus, miEAA, GO Annotations indirect mature

microRNAs (14):
- mmu-miR-129-5p
- mmu-miR-130b-3p
- mmu-miR-15a-5p
- mmu-miR-17-5p
- mmu-miR-181b-5p
- mmu-miR-196a-5p
- mmu-miR-196b-5p
- mmu-miR-29b-2-5p
- mmu-miR-324-3p
- mmu-miR-340-5p
- mmu-miR-425-5p
- mmu-miR-709
- mmu-miR-758-3p
- mmu-miR-9-5p
